Organism: Mus musculus
Source: miEAA, Cellular miRNAome Highly expressed mature

microRNAs (12):
mmu-miR-21a-5p mmu-miR-26a-5p mmu-let-7f-5p mmu-miR-143-3p mmu-miR-10a-5p mmu-miR-125b-5p mmu-miR-199a-3p mmu-miR-10b-5p mmu-miR-22-3p mmu-miR-100-5p mmu-let-7c-5p mmu-miR-127-3p

microRNA set: Highly expressed in Preadipocyte
